# positive regulation of DNA replication initiation

Organism: Schizosaccharomyces pombe
Source: Gene Ontology annotations
Aspect: biological process
Evidence codes: IDA direct assay; IMP mutant phenotype

Any process that activates or increases the frequency, rate or extent of DNA replication initiation involved in mitotic DNA replication.

Genes annotated directly (2):
- dfp1 (Hsk1-Dfp1 kinase complex regulatory subunit Dfp1): involved in, IMP PMID:10409743; IDA PMID:18799612
- hsk1 (Dbf4(Dfp1)-dependent protein kinase Hsk1): involved in, IMP PMID:11359920

Identifier: GO:1903468
Synonyms: positive regulation of DNA replication initiation involved in mitotic cell cycle DNA replication; up regulation of DNA replication initiation involved in mitotic cell cycle DNA replication; up regulation of DNA replication initiation involved in mitotic DNA replication; up-regulation of DNA replication initiation involved in mitotic cell cycle DNA replication; up-regulation of DNA replication initiation involved in mitotic DNA replication; upregulation of DNA replication initiation involved in mitotic cell cycle DNA replication
Parent terms: is a positive regulation of DNA-templated DNA replication initiation; is a positive regulation of mitotic cell cycle DNA replication; is a regulation of mitotic DNA replication initiation
Regulates: positively regulates mitotic DNA replication initiation
